# cAMP response element binding

Organism: Homo sapiens
Source: Harmonizome dataset GO Molecular Function Annotations 2023
Set type: molecular function
Association: gene-molecular function associations from curated gene annotations
Measurement: association by literature curation

Interacting selectively and non-covalently with the cyclic AMP response element (CRE), a short palindrome-containing sequence found in the promoters of genes whose expression is regulated in response to cyclic AMP. (Gene Ontology, GO_0035497)

Genes (10):
CREB5, CREB3L2, CREB3L1, HMGA2, NR4A3, E4F1, ATF2, ATF7, CREB1, JUN

Link: http://amigo.geneontology.org/amigo/term/GO:0035497
